Organism: Homo sapiens
Source: miEAA, GO Annotations indirect mature

microRNAs (1):
hsa-miR-142-3p

microRNA set: response to chloroquine (GO:1902349)
